malonate-semialdehyde dehydrogenase (acetylating) activity (GO:0018478)
Homo sapiens, miEAA, GO Annotations indirect mature

microRNAs (52):
hsa-miR-6776-5p, hsa-miR-3116, hsa-miR-6842-3p, hsa-miR-6890-3p, hsa-miR-1304-3p, hsa-miR-5006-3p, hsa-miR-3652, hsa-miR-623, hsa-miR-3680-3p, hsa-miR-4794, hsa-miR-3937, hsa-miR-6836-3p, hsa-miR-5001-3p, hsa-miR-6845-5p, hsa-miR-6829-3p, hsa-miR-627-3p, hsa-miR-4446-5p, hsa-miR-6872-3p, hsa-miR-661, hsa-miR-7151-3p, hsa-miR-320e, hsa-miR-6847-3p, hsa-miR-3126-3p, hsa-miR-3064-5p, hsa-miR-24-3p,
hsa-miR-4430, hsa-miR-149-5p, hsa-miR-4740-3p, hsa-miR-660-3p, hsa-miR-4772-3p, hsa-miR-6762-5p, hsa-miR-664a-5p, hsa-miR-3159, hsa-miR-6811-3p, hsa-miR-1297, hsa-miR-6778-3p, hsa-miR-204-5p, hsa-miR-1827, hsa-miR-6772-5p, hsa-miR-26a-5p, hsa-miR-6791-3p, hsa-miR-6504-3p, hsa-miR-4282, hsa-miR-609, hsa-miR-211-5p, hsa-miR-6504-5p, hsa-miR-4284, hsa-miR-4465, hsa-miR-26b-5p, hsa-miR-6514-3p,
hsa-miR-214-5p, hsa-miR-4755-5p
